# fetal testis

Organism: Homo sapiens
Source: Enrichr library Tissue Protein Expression from Human Proteome Map
Set type: proteins with high abundance in a cell line or tissue by mass spectrometry
Resource: http://www.humanproteomemap.org/index.php

Genes (301):
ABHD18, ABHD3, ADGRD1, ADRA2B, AKNAD1, ALKBH1, AMMECR1, ANKAR, APOL5, ARHGAP11A, ARMC2, ASIC1, ASTE1, ATP10B, AUNIP, B3GALT6, BHLHE23, BSX, BTG2, C1orf122, C4orf46, CAPS2, CCDC74A, CCDC74B, CCL26,
CCND2, CD1A, CD1B, CD1E, CDC42EP5, CDC6, CDX1, CDX2, CDX4, CENPM, CFAP20DC, CFAP70, CHRNB3, CITED1, CKS1B, CLEC18A, CLEC18B, CLEC18C, CLXN, CPXCR1, CRLS1, CSAG2, CSAG3, DBX1, DBX2,
DCAF15, DCBLD2, DCST1, DENND6B, DESI1, DESI2, DLX2, DLX3, DNAI2, DUS4L, DUX1, DUX4, DUX4L2, DUX4L3, DUX4L4, DUX4L5, DUX4L6, DUX4L7, DUX5, DYRK2, EEF1AKMT2, EFNA5, ELOVL2, ENOX1, EPC2,
ETFBKMT, ETV7, EXO1, EYA2, FAM157C, FAM193B, FAM217A, FANK1, FAR2, FBH1, FDXACB1, FOXC1, FOXC2, FOXD1, FOXD2, FOXD3, FOXD4L1, FOXD4L3, FOXD4L4, FOXD4L5, FOXD4L6, FOXS1, GATA2, GATA5, GBX1,
GBX2, GPR137, GPR162, GPR75-ASB3, GSX1, GSX2, HESX1, HMX1, HMX3, HOXA1, HOXA10, HOXA11, HOXA13, HOXA3, HOXA5, HOXA6, HOXA7, HOXA9, HOXB1, HOXB13, HOXB3, HOXB4, HOXB5, HOXB6, HOXB7,
HOXC12, HOXC13, HOXC4, HOXC5, HOXC6, HOXC8, HOXC9, HOXD1, HOXD10, HOXD11, HOXD12, HOXD13, HOXD3, HOXD8, IFT20, IGDCC4, IL22, IL22RA1, IL5, ILRUN, IMMP2L, INSL3, IQCF5, JRK, KANSL1L,
KCNK7, KCTD2, KHDC1L, KLK14, KMT5B, LOC100287837, LOC100652758, LOC100653225, LOC646021, LOC652119, LRAT, LRRC10, LRRC2, LRRC3B, LRRC3C, LYPD5, MAGEB5, MAMDC4, MAML1, MARCHF11, MARCHF4, MEDAG, MIER2, MIR1-1HG, MISO1,
MMACHC, MNX1, MPND, MSANTD2, MSLN, MSX1, MSX2, MTCP1, NAA40, NABP2, NANOS3, NCR3, NDST4, NEU4, NFKBIZ, NIPAL3, NKX1-2, NKX2-3, NKX2-5, NKX2-6, NKX3-1, NKX3-2, NPPA, NT5DC4, NUDT13,
NUFIP1, OR14I1, PCGF1, PDE7A, PDX1, PDZRN4, PHOSPHO2, PIP5KL1, PLEKHG6, PNPLA4, POFUT4, POLR3GL, PPP1R26, PPT2, PRAMEF2, PRELID2, PRICKLE4, PROX2, PRR15, PRR3, PSENEN, PSMB11, PWWP2B, RAD54B, RAET1E,
REN, RNASE11, RNF24, RXFP2, SAMD12, SAYSD1, SEM1, SERPINE3, SETD5, SIRAL2, SKA3, SLC25A32, SLC25A53, SLC26A6, SLC38A6, SLC49A3, SLC5A5, SLCO5A1, SLITRK6, SLX4IP, SMAD6, SMAD7, SMIM15, SOX12, SOX8,
SPATA6L, SPC24, SPC25, SPRY1, STARD4, SUN3, TBX2, TCF3, TGM7, TIMELESS, TIMM17A, TLCD1, TMEM120B, TMEM200B, TMEM221, TMPRSS15, TOMM6, TOPORS, TRAIP, TRIM49B, TRIM60, TRPV4, TSNAXIP1, TXNDC16, TYMS,
UBE2J2, UFSP1, UHRF1, UMODL1, USP17L7, UTS2B, WNT5A, WT1, XRRA1, ZBTB41, ZC3H12B, ZDBF2, ZDHHC8, ZFAND5, ZFPM2, ZMAT4, ZMYM1, ZNF146, ZNF410, ZNF503, ZNF692, ZNF703, ZNF805, ZP2, ZSCAN9,
ZSWIM7
